Sterile alpha motif domain
Homo sapiens, Harmonizome dataset InterPro Predicted Protein Domain Annotations

Link: https://www.ebi.ac.uk/interpro/entry/IPR001660
Set type: protein domain
Association: protein-protein domain associations by sequence similarity to domain signatures
Measurement: association by computational motif search

Genes (91):
- PHC3 (polyhomeotic homolog 3)
- SARM1 (sterile alpha and TIR motif containing 1)
- EPHB2 (EPH receptor B2)
- ARAP2 (ArfGAP with RhoGAP domain, ankyrin repeat and PH domain 2)
- SCML1 (Scm polycomb group protein like 1)
- SAMD1 (sterile alpha motif domain containing 1)
- SHANK2 (SH3 and multiple ankyrin repeat domains 2)
- SAMHD1 (SAM and HD domain containing deoxynucleoside triphosphate triphosphohydrolase 1)
- DGKH (diacylglycerol kinase eta)
- PHC2 (polyhomeotic homolog 2)
- EPHA4 (EPH receptor A4)
- TP63 (tumor protein p63)
- SASH3 (SAM and SH3 domain containing 3)
- SAMD3 (sterile alpha motif domain containing 3)
- ANKS6 (ankyrin repeat and sterile alpha motif domain containing 6)
- L3MBTL4 (L3MBTL histone methyl-lysine binding protein 4)
- BICC1 (BicC family RNA binding protein 1)
- SAMD9L (sterile alpha motif domain containing 9 like)
- CNKSR1 (connector enhancer of kinase suppressor of Ras 1)
- CASKIN1 (CASK interacting protein 1)
- WDSUB1 (WD repeat, sterile alpha motif and U-box domain containing 1)
- PPFIBP1 (PPFIB scaffold protein 1)
- USH1G (USH1 protein network component sans)
- L3MBTL3 (L3MBTL histone methyl-lysine binding protein 3)
- SAMD13 (sterile alpha motif domain containing 13)
- EPHA5 (EPH receptor A5)
- TNKS (tankyrase)
- EPHA7 (EPH receptor A7)
- EPHB1 (EPH receptor B1)
- SAMD11 (sterile alpha motif domain containing 11)
- SHANK3 (SH3 and multiple ankyrin repeat domains 3)
- ANKS4B (ankyrin repeat and sterile alpha motif domain containing 4B)
- INPPL1 (inositol polyphosphate phosphatase like 1)
- BFAR (bifunctional apoptosis regulator)
- LRSAM1 (leucine rich repeat and sterile alpha motif containing 1)
- EPHA8 (EPH receptor A8)
- DDHD2 (DDHD domain containing 2)
- STIM2 (stromal interaction molecule 2)
- CASKIN2 (CASK interacting protein 2)
- SAMD12 (sterile alpha motif domain containing 12)
- SAMSN1 (SAM domain, SH3 domain and nuclear localization signals 1)
- ANKS3 (ankyrin repeat and sterile alpha motif domain containing 3)
- EPHA3 (EPH receptor A3)
- PHC1 (polyhomeotic homolog 1)
- SGMS1 (sphingomyelin synthase 1)
- PPFIA3 (PPFI scaffold protein A3)
- SASH1 (SAM and SH3 domain containing 1)
- MAP3K20 (mitogen-activated protein kinase kinase kinase 20)
- ANKS1B (ankyrin repeat and sterile alpha motif domain containing 1B)
- SAMD7 (sterile alpha motif domain containing 7)
- SFMBT1 (Scm like with four mbt domains 1)
- SFMBT2 (Scm like with four mbt domains 2)
- EPHA10 (EPH receptor A10)
- DGKD (diacylglycerol kinase delta)
- TP73 (tumor protein p73)
- SAMD4B (sterile alpha motif domain containing 4B)
- SAMD4A (sterile alpha motif domain containing 4A)
- ARAP3 (ArfGAP with RhoGAP domain, ankyrin repeat and PH domain 3)
- SCMH1 (Scm polycomb group protein homolog 1)
- SAMD8 (sterile alpha motif domain containing 8)
- SAMD5 (sterile alpha motif domain containing 5)
- PPFIA2 (PPFI scaffold protein A2)
- TNKS2 (tankyrase 2)
- EPHB3 (EPH receptor B3)
- PPFIBP2 (PPFIB scaffold protein 2)
- EPHA2 (EPH receptor A2)
- EPHB6 (EPH receptor B6)
- SAMD10 (sterile alpha motif domain containing 10)
- LCP2 (lymphocyte cytosolic protein 2)
- PPP1R9A (protein phosphatase 1 regulatory subunit 9A)
- SAMD15 (sterile alpha motif domain containing 15)
- ARAP1 (ArfGAP with RhoGAP domain, ankyrin repeat and PH domain 1)
- SAMD9 (sterile alpha motif domain containing 9)
- SHANK1 (SH3 and multiple ankyrin repeat domains 1)
- EPHB4 (EPH receptor B4)
- SCML2 (Scm polycomb group protein like 2)
- ANKS1A (ankyrin repeat and sterile alpha motif domain containing 1A)
- KAZN (kazrin, periplakin interacting protein)
- L3MBTL1 (L3MBTL histone methyl-lysine binding protein 1)
- SCML4 (Scm polycomb group protein like 4)
- EPHA1 (EPH receptor A1)
- SAMD14 (sterile alpha motif domain containing 14)
- CNKSR3 (CNKSR family member 3)
- PPFIA1 (PPFI scaffold protein A1)
- PPFIA4 (PPFI scaffold protein A4)
- SEC23IP (SEC23 interacting protein)
- KIF24 (kinesin family member 24)
- CNKSR2 (connector enhancer of kinase suppressor of Ras 2)
- EPHA6 (EPH receptor A6)
- STIM1 (stromal interaction molecule 1)
- DLC1 (DLC1 Rho GTPase activating protein)
